Transcription factor: NRL (neural retina leucine zipper)
Species: Homo sapiens
Database: ChEA3 tissue library, hematopoietic
Content: genes co-expressed with the factor in samples of this tissue

Co-expressed genes (300):
NEPNP, RP5-966M1.5, AF003529.2, FABP5P14, RPL29P14, ZFP3, SEM1P1, VN1R35P, RP11-386I14.3, CLPSL2, OR52H2P, LDHAL6FP, CH17-39B16.1, C6orf52, TRAJ40, GOLGA5, IGHVIII-44, PAN2, AKAP5, GOLGA8CP, PDCD1LG2, SWT1, RP1-69E11.3, OR4K16P, STX8P1,
TRIM51DP, RP11-476C8.2, LRRC71, IGHVIII-38-1, UBE2V1P8, RPL29P2, FANCC, NXF4, ENDOD1, HSDL2, AC011043.1, ATL2, SLC25A51P2, FAM8A5P, TXLNB, GPR3, WDR95P, CDY18P, SMCR8, RP13-1056D16.2, TMEM240, PLEKHA8, NRTN, RP11-65B23.3, GOLGA8EP,
RP1-241P17.7, ZNF300, DDX56, MARK3, PCGF1, CCDC117, HSPD1P10, RP11-550I15.1, PABPN1L, HMGB3P7, OR7E55P, OR14A2, OR7E158P, SHANK2, SLC27A4, AC105443.2, RP11-417N10.3, ASS1P5, RP5-1116H23.1, GUSBP8, AC008565.1, WDFY1, FANCL, RP11-312P21.2, SCO1,
IGHD3-3, RP11-360D2.2, RP11-328C8.2, CLCN6, AL355480.4, PLS3, TRBV10-2, ARHGEF28, CR769776.3, AHCTF1, RP11-266L9.1, AADACL2, MARS2, RP1-172N19.3, RABL2B, CDK17, BSN, INTS8, CR848007.5, RPL31P63, RP11-272P10.3, PLCL1, GAPDHP52, CXorf38, KRTAP13-4,
PITPNB, POLR3G, CTD-2012J19.1, RP11-27I1.4, RP11-288H12.3, EPHA10, OXTR, MTND4P25, ELK2BP, HSD17B8, RPL7L1P9, RP11-318G8.2, LARP7P2, RP11-466G12.2, AC108059.4, ZNF197, CTD-2525I3.8, CTD-2022H16.1, PLXDC1, KCTD9P1, GPR62, TRAV8-5, RPS29P2, RP11-885B4.2, MRPL11,
STXBP1, ZNF626, RPS4XP1, AMH, ZRANB3, RTL3, MREG, GOLGA8F, GAPT, SETDB1, FCF1P7, PUS3, NIFKP3, SH3RF2, ALG3P1, SPMIP8, IL12B, TNFSF18, PSMC1P9, SLC25A26, OR7D4, RAD17P2, SACK1F, RPL23AP10, LARP4P,
RP11-753E22.3, TRIM24, VPS11, RP11-429A20.2, ZNF470, RP1-309K20.6, RAC1P7, C2orf69P4, ADH5P2, DYNLT2, YOD1, WFDC9, AC017079.3, LOXL3, RP11-10G15.4, RPS6P25, RC3H2, RP11-10L12.1, ORMDL2, UPK1B, CA5B, RFX5, RP11-460N20.3, MS4A10, SLFN5,
RPS26P54, LINC00674, RRP8, FBXO27, IL36RN, AK8, FUT6, SAA2, VPS41, SPATA24, ACTR6P1, RANP2, MEOX1, AC107081.1, DMRT3, KRT36, CTC-412M14.5, LDHAP2, GOLGA8H, RPL13AP23, REXO1L12P, RP11-106J23.1, AC083822.2, LACTBL1, NID2,
ZMYND19P1, ASPSCR1, RABGEF1, BTBD2, PABPC3, RP11-15P13.1, HCAR1, TRIM44, NRIP2, RP3-522J7.5, GOLGA8IP, SERPINI1, HNRNPH1P3, MRPL30, PSMC1P4, UHRF2P1, MTND1P20, RPL9P30, CATSPER2P1, PEX11A, ZNF426, SETD3, SATB1, ZNF678, YIPF6,
ZNF707, RP11-1174L13.2, AMYP1, RP11-216F5.1, COX18, HDAC1, RP11-762H8.2, PTPRH, RP11-151H2.3, APPBP2, RP11-572F4.1, DPYS, UBE2V1P1, GOT2, SAXO2, PRCD, CRYGA, CRADD, CEP78, RP11-413E1.2, MOCOS, RP11-304C12.4, TEN1-CDK3, ZCWPW2, PPP1R3F,
ERCC4, AC007318.5, CTB-133G6.1, GFRA4, SLC9B1, CTC-436P18.5, RP11-43P5.1, KDM5B, ATP5MFP3, RDH8, FAM76A, RP11-343C2.10, PAG1, RPA2P3, AC125238.3, NACAP7, RP11-290P14.2, MBNL2, RP11-136G2.1, AC240274.1, SLC1A4, BMP5, RP11-368M16.3, CRYBG2, RP11-738O11.9,
TIMM50, RP11-809N8.6, CTD-2517O10.5, OR52U1P, IGSF10, CITED4, COG8, PLSCR2, EIF2D, AC026248.1, RP11-536C10.14, CDY7P, NETO2, DENND4C, AC138623.1, CCDC200, SERPINF1, TTC17, ENPP7P14, MALT1, RP11-40C6.2, NIT2, ZNF750, EED, SV2C
